GO term: resolution of DNA recombination intermediates
Species: Rattus norvegicus
Database: Gene Ontology annotations
Description: The cleavage and rejoining of intermediates, such as Holliday junctions, formed during DNA recombination to produce two intact molecules in which genetic material has been exchanged.
Identifier: GO:0071139
Synonyms: resolution of recombination intermediates
Parent terms: is a DNA metabolic process; part of DNA recombination
Child terms with annotated genes: resolution of mitotic recombination intermediates (4)
Aspect: biological process
Evidence codes: IEA electronic annotation; ISO sequence orthology

Genes annotated directly (5):
- Rmi1 (RecQ mediated genome instability 1): involved in, IEA; ISO
- Blm (BLM RecQ like helicase): involved in, IEA; ISO
- Rmi2 (RecQ mediated genome instability 2): involved in, ISO
- Top3a (DNA topoisomerase III alpha): involved in, IEA; ISO
- Gen1 (GEN1 structure-specific endonuclease): involved in, ISO

Further genes annotated to more specific terms (3):
- Xrcc3 (X-ray repair cross complementing 3)
- Mus81 (MUS81 structure-specific endonuclease subunit)
- Eme1 (essential meiotic structure-specific endonuclease 1)
